late endosome (GO:0005770)
Caenorhabditis elegans, WormEnrichr library GO Cellular Component 2018

Set type: genes annotated to a Gene Ontology cellular component

Genes (27):
- alx-1 (Apoptosis-linked gene 2-interacting protein X 1)
- C01A2.4 (Charged multivesicular body protein 2b)
- did-2 (Charged multivesicular body protein 1b)
- gna-2 (glucosamine-phosphate N-acetyltransferase)
- gop-1 (Protein CLEC16A homolog)
- ilys-3 (Invertebrate-type lysozyme 3)
- lmp-1 (LAMP family protein lmp-1)
- memb-1 (Golgi SNAP receptor complex member 2 homolog memb-1)
- memb-2 (Golgi SNAP receptor complex member 2)
- ncr-1 (NPC intracellular cholesterol transporter 1 homolog 1)
- ocrl-1 (Rho-GAP domain-containing protein)
- plr-1 (putative E3 ubiquitin-protein ligase plr-1)
- rab-7 (Ras-related protein Rab-7a)
- rme-8 (J domain-containing protein)
- sid-5 (Systemic RNA interference defective protein 5)
- sorf-1 (Suppressor of organelle fusion 1)
- sorf-2 (Suppressor of organelle fusion 2)
- T23D8.3 (Protein LTV1 homolog)
- tbc-2 (PH domain-containing protein)
- vha-5 (V-type proton ATPase 116 kDa subunit a 2)
- vps-15 (non-specific serine/threonine protein kinase)
- vps-2 (Charged multivesicular body protein 2a)
- vps-24 (Charged multivesicular body protein 3)
- vps-35 (Vacuolar protein sorting-associated protein 35)
- vps-36 (Vacuolar protein-sorting-associated protein 36)
- vps-41 (Vacuolar protein sorting-associated protein 41 homolog)
- vti-1 (t-SNARE coiled-coil homology domain-containing protein)
